retrograde axonal transport of mitochondrion (GO:0098958)
Homo sapiens, miEAA, GO Annotations indirect mature

microRNAs (5):
hsa-let-7f-5p, hsa-miR-30b-5p, hsa-miR-3613-3p, hsa-miR-449b-3p, hsa-miR-4668-5p
